Organism: Homo sapiens
Source: Harmonizome dataset PFOCR Pathway Figure Associations 2024
Set type: pathway
Association: protein-pathway associations extracted from figures in published literature
Measurement: association by literature curation

Genes (11):
ALG8 ALG3 ALG11 DPM2 ALG10 ALG12 ALG14 ALG13 ALG6 ALG9 ALG2

Set: PMC2887678__F1
Analysis and metabolic engineering of lipid-linked oligosaccharides in glycosylation-deficient CHO cells. (Pathway Figure Optical Character Recognition, )
Study: PMC2887678
Link: https://pfocr.wikipathways.org/figures/PMC2887678__F1.html
